# ITM2B-related cerebral amyloid angiopathy 1

Organism: Caenorhabditis elegans
Source: Alliance of Genome Resources disease annotations
Evidence codes: IEA electronic annotation

A cerebral amyloid angiopathy characterized by onset in the 4th to 6th decade of life, progressive mental deterioration, spasticity, muscular rigidity but no tremors, spontaneous movements or sensory changes that has material basis in heterozygous mutation in the ITM2B gene on chromosome 13q14.

Associated genes (1):
- itm-2 (Integral membrane protein 2): marker via orthology, IEA based on ITM2B (Hsa)

Identifier: DOID:0070029
Synonyms: ABRI AMYLOIDOSIS; cerebral amyloid angiopathy, British type; familial British dementia; FBD; presenile dementia with spastic ataxia
Parent terms: is a autosomal dominant disease; is a CST3-related cerebral amyloid angiopathy; is a cerebral amyloid angiopathy
